extracellular matrix (III) (M2.2)
Homo sapiens, Blood transcription modules (Li and others, 2014)

Genes (14):
- AEBP1 (AE binding protein 1)
- ANGPTL2 (angiopoietin like 2)
- CDH11 (cadherin 11)
- COL1A2 (collagen type I alpha 2 chain)
- COL3A1 (collagen type III alpha 1 chain)
- COL5A1 (collagen type V alpha 1 chain)
- COL5A2 (collagen type V alpha 2 chain)
- DCN (decorin)
- EDNRA (endothelin receptor type A)
- FBN1 (fibrillin 1)
- LAMA4 (laminin subunit alpha 4)
- MMP1 (matrix metallopeptidase 1)
- NID2 (nidogen 2)
- VCAN (versican)
